JNK3 inhibitor-4
Homo sapiens, Probes & Drugs

Targets (10):
- MOK (MOK protein kinase): biochemical pActivity 5.93
- MAP2K4 (mitogen-activated protein kinase kinase 4): biochemical pActivity 6.01
- MAPK9 (mitogen-activated protein kinase 9): biochemical pActivity 6.84
- MAPK8 (mitogen-activated protein kinase 8): biochemical pActivity 6.53
- MAPK10 (mitogen-activated protein kinase 10): biochemical pActivity 9.0
- MAPK14 (mitogen-activated protein kinase 14): biochemical pActivity 6.51
- GSK3A (glycogen synthase kinase 3 alpha): biochemical pActivity 5.24
- MAPK11 (mitogen-activated protein kinase 11): biochemical pActivity 6.55
- MAP2K6 (mitogen-activated protein kinase kinase 6): biochemical pActivity 4.82
- GSK3B (glycogen synthase kinase 3 beta): biochemical pActivity 4.93
